Organism: Rattus norvegicus
Source: Gene Ontology annotations
Aspect: biological process
Evidence codes: IEP expression pattern

Genes annotated directly (1):
- Rad51 (RAD51 recombinase): involved in, IEP PMID:9885240

Further genes annotated to more specific terms (1):
Nfkb1

GO term: response to glucoside
Any process that results in a change in state or activity of a cell or an organism (in terms of movement, secretion, enzyme production, gene expression, etc.) as a result of a glucoside stimulus.
Identifier: GO:1904631
Synonyms: response to glucosides
Parent terms: is a response to glycoside
Child terms with annotated genes: cellular response to glucoside (1)
